PMC8119182-jciinsight-6-137593-s075.xlsx-Guinea Pig Down Early-Gene
Homo sapiens, Enrichr library Rummagene signatures

Study: PMC8119182
Set type: gene sets mined from supplementary tables of open-access papers
Resource: https://rummagene.com/

Labelled down (24):
- ACSS3 (acyl-CoA synthetase short chain family member 3)
- ADCY9 (adenylate cyclase 9)
- ALDH2 (aldehyde dehydrogenase 2 family member)
- ALDH4A1 (aldehyde dehydrogenase 4 family member A1)
- ANXA6 (annexin A6)
- ATXN10 (ataxin 10)
- BSG (basigin (Ok blood group))
- DYNLL2 (dynein light chain LC8-type 2)
- FLOT1 (flotillin 1)
- GSTT1 (glutathione S-transferase theta 1)
- HARS1 (histidyl-tRNA synthetase 1)
- HMGCL (3-hydroxy-3-methylglutaryl-CoA lyase)
- L1CAM (L1 cell adhesion molecule)
- LAMB1 (laminin subunit beta 1)
- LAMC1 (laminin subunit gamma 1)
- LANCL1 (LanC like glutathione S-transferase 1)
- MAPT (microtubule associated protein tau)
- NIPSNAP2 (nipsnap homolog 2)
- NLN (neurolysin)
- PERP (p53 apoptosis effector related to PMP22)
- SMIM1 (small integral membrane protein 1 (Vel blood group))
- SSPN (sarcospan)
- TARS2 (threonyl-tRNA synthetase 2, mitochondrial)
- TMEM205 (transmembrane protein 205)
